Disease: FANCONI ANEMIA, COMPLEMENTATION GROUP C
Species: Homo sapiens
Database: DisGeNET, all sources
UMLS: C3468041
Class: Disease or Syndrome

Score 0.3 or more (2):
- FANCC (FA complementation group C)
- FANCB (FA complementation group B)

Score below 0.1, mostly text-mined (20):
- TTR (transthyretin)
- BLM (BLM RecQ like helicase)
- CRK (CRK proto-oncogene, adaptor protein)
- MAPK14 (mitogen-activated protein kinase 14)
- FANCD2 (FA complementation group D2)
- GABRG1 (gamma-aminobutyric acid type A receptor subunit gamma1)
- GCK (glucokinase)
- IL1B (interleukin 1 beta)
- IL6 (interleukin 6)
- MAPK1 (mitogen-activated protein kinase 1)
- TLR2 (toll like receptor 2)
- TNF (tumor necrosis factor)
- AIMP2 (aminoacyl tRNA synthetase complex interacting multifunctional protein 2)
- GRAP2 (GRB2 related adaptor protein 2)
- AHSA1 (activator of HSP90 ATPase activity 1)
- RNF19A (ring finger protein 19A, RBR E3 ubiquitin protein ligase)
- POLDIP2 (DNA polymerase delta interacting protein 2)
- ACAD8 (acyl-CoA dehydrogenase family member 8)
- FANCI (FA complementation group I)
- MIR455 (microRNA 455)
